# acetyltransferase activator activity

Organism: Rattus norvegicus
Source: Gene Ontology annotations
Aspect: molecular function
Evidence codes: IBA biological aspect of ancestor; IDA direct assay; IEA electronic annotation; ISO sequence orthology; ISS sequence or structural similarity

Binds to and increases the activity of an acetyltransferase, an enzyme which catalyzes the transfer of an acetyl group to an acceptor molecule.

Genes annotated directly (12):
- Bcas3 (BCAS3, microtubule associated cell migration factor): enables, ISO
- Brpf1 (bromodomain and PHD finger containing, 1): enables, IEA; ISO
- Fnta (farnesyltransferase, CAAX box, subunit alpha): enables, ISO
- Fntb (farnesyltransferase, CAAX box, subunit beta): enables, IEA; ISO
- Naa15 (N(alpha)-acetyltransferase 15, NatA auxiliary subunit): enables, IBA
- Naa16 (N(alpha)-acetyltransferase 16, NatA auxiliary subunit): enables, IBA
- Naa25 (N(alpha)-acetyltransferase 25, NatB auxiliary subunit): enables, IBA
- Nupr1 (nuclear protein 1, transcriptional regulator): enables, ISS; IEA
- Pdcd5 (programmed cell death 5): enables, ISO
- Serinc1 (serine incorporator 1): enables, IDA PMID:16120614
- Serinc2 (serine incorporator 2): enables, IDA PMID:16120614
- Serinc5 (serine incorporator 5): enables, IDA PMID:16120614

Identifier: GO:0010698
Synonyms: acetyltransferase stimulator activity
Parent terms: is a enzyme activator activity
